Organism: Homo sapiens
Source: DisGeNET, curated associations
Class: Disease or Syndrome

Associated genes (10):
- JAG1 (jagged canonical Notch ligand 1): score 0.31; CTD; 1 papers
- BMP2 (bone morphogenetic protein 2): score 0.31; CTD; 1 papers
- ESR1 (estrogen receptor 1): score 0.31; CTD; 1 papers
- MMP2 (matrix metallopeptidase 2): score 0.31; CTD; 1 papers
- TRPV4 (transient receptor potential cation channel subfamily V member 4): score 0.31; CTD; 2 papers
- ALDH7A1 (aldehyde dehydrogenase 7 family member A1): score 0.30; CTD; 1 papers
- CDKN2A (cyclin dependent kinase inhibitor 2A): score 0.30; CTD; 1 papers
- LTBP3 (latent transforming growth factor beta binding protein 3): score 0.30; CTD; 1 papers
- TGFBR2 (transforming growth factor beta receptor 2): score 0.30; CTD; 1 papers
- SLC39A13 (solute carrier family 39 member 13): score 0.30; CTD; 1 papers

Disease: Bone Diseases
UMLS: C0005940
